# Rnf185

Organism: Mus musculus
Source: miEAA, miRTarBase mature

microRNAs (4):
mmu-miR-188-3p, mmu-miR-5113, mmu-miR-871-5p, mmu-miR-3057-3p
